Organism: Homo sapiens
Source: Harmonizome dataset GeneRIF Biological Term Annotations
Set type: biological term
Association: gene-biological term associations from literature-supported statements describing functions of genes
Measurement: association by literature curation

Genes (314):
ABL2, ACER2, ACTB, ADAM12, ADAM9, ADRA2C, ADRB1, ADRB2, ADRB3, AFDN, AGTR1, AKT1, AKT2, AMBN, ANXA2, APOB, ARF6, ARFGEF1, ARFGEF2, ASAP1, ASAP3, ATP1A1, ATP1B1, ATP1B2, ATP4B,
ATP6V0C, B3GNT2, B3GNT6, B4GALT1, B4GALT3, BCAM, BIK, BMP2, BSG, CACNB1, CAMK2A, CAMP, CAV1, CCL2, CCL21, CCN2, CCN6, CCNA2, CCND1, CCNE1, CCR7, CD24, CD40LG, CD44, CD63,
CD82, CD9, CDC42, CDCP1, CDH1, CDH13, CDKN1A, CDKN1B, CEACAM5, CHAD, CHRM1, CHRNB1, CHUK, CNGB1, COL1A1, CRB3, CSF2RB, CSPG4, CTNNB1, CXADR, CXCL12, CXCR4, CYP2D6, CYTH1, DAG1,
DEFA1, DEFB1, DEFB4A, DGKA, DKK1, EDN1, EGF, EGFR, EHD1, EIF2A, EIF4E, EIF4EBP1, EIF4G1, EMILIN1, ENG, ERBB2, ERBB4, ESR2, F11R, F12, F2RL1, F3, FBLIM1, FBLN5, FBN1,
FERMT1, FERMT2, FERMT3, FGF2, FGFR1, FLNA, FLT1, FLT3, FN1, FOXC2, FUT1, GABRB1, GABRB3, GABRE, GCG, GLI1, GRB2, GSK3B, GUCY1B1, HLA-DRB1, HOXA4, HSPG2, ICAM1, ID1, IFNB1,
IFNG, IGF1, IGF1R, IGFBP2, IL10, IL12RB1, ILK, IQGAP1, IQSEC1, ITGA1, ITGA2, ITGA3, ITGA4, ITGA5, ITGA6, ITGA7, ITGA9, ITGAV, ITGB1, ITGB1BP1, ITGB2, ITGB3, ITGB4, ITGB5, ITGB7,
KCNH2, KCNMA1, KCNMB1, KCNMB2, KDR, KIF2A, KPNA1, KPNA2, KPNB1, LAMA1, LAMA5, LAMB1, LAMB2, LAMC1, LGALS1, LGALS3, LGALS8, LMTK3, LRP1, LTA, LTB4R2, LTBP1, LUM, MAPK1, MAPK3,
MAPK8, MARVELD1, MGAT3, MGAT4A, MGAT5, MGAT5B, MIR134, MIR183, MIR29C, MMP14, MMP2, MMP9, MST1R, MTOR, MVP, MYOT, MYOZ1, NAPA, NDRG2, NEU3, NFATC2, NFE2L2, NGFR, NOTCH1, NR2F2,
NRG1, NRP1, P4HA1, PDGFRB, PEPD, PIEZO1, PIK3CA, PIK3CG, PIP5K1B, PKP2, PLAT, PLAU, PLAUR, PLCB1, PLCG1, PPFIA1, PPFIBP1, PPIB, PPP2R1A, PRKAA1, PRKAA2, PRKAB1, PRKAB2, PRKAG1, PRKAG2,
PRKCD, PRKCE, PRKCI, PRKD2, PRKRA, PRNP, PRPF31, PSEN1, PSEN2, PSMB1, PTK2, PTK2B, PTP4A3, PTPA, PTPRJ, PXK, QTGAL, RAB11FIP1, RAB1A, RAC1, RACK1, RAP1A, RAPGEF6, RHOA, RHOB,
RICTOR, ROCK1, RPS6KB1, SCN1A, SCN1B, SCN2A, SCN3B, SCN4B, SCN5A, SDC1, SDC2, SDC4, SELE, SELP, SELPLG, SERPINB2, SERPINB5, SERPINE1, SFTPA1, SFTPC, SHC1, SKAP1, SKP2, SLC3A2, SLPI,
SMAD1, SMAD3, SMAD5, SNAI2, SNAP23, SPARC, SPHK1, SPP1, SPRY2, SRC, ST6GAL1, STX12, SYK, TACSTD2, TCF3, TGFB1, TGFB2, TGFBR2, TGM2, THBS1, THRA, THRB, TIMP1, TLN1, TLR4,
TNC, TNF, TNFRSF11A, TNFSF11, TUBB1, TWIST1, VCAM1, VEGFA, VIM, WFS1, WNT3A, WT1, YIPF5, YWHAB

Set: beta1
